microRNA set: alpha-1A adrenergic receptor binding (GO:0031691)
Species: Mus musculus
Database: miEAA, GO Annotations indirect mature

microRNAs (2):
mmu-miR-297a-5p, mmu-miR-7b-5p
